# E2A (part 1 of 2)

Organism: Homo sapiens
Source: Harmonizome dataset MotifMap Predicted Transcription Factor Targets
Set type: transcription factor
Association: target gene-transcription factor associations predicted using known transcription factor binding site motifs
Measurement: association by computational motif search

transcription factor 3. This gene encodes a member of the E protein (class I) family of helix-loop-helix transcription factors. E proteins activate transcription by binding to regulatory E-box sequences on target genes as heterodimers or homodimers, and are inhibited by heterodimerization with inhibitor of DNA-binding (class IV) helix-loop-helix proteins. E proteins play a critical role in lymphopoiesis, and the encoded protein is required for B and T lymphocyte development. Deletion of this gene or diminished activity of the encoded protein may play a role in lymphoid malignancies. This gene is also involved in several chromosomal translocations that are associated with lymphoid malignancies including pre-B-cell acute lymphoblastic leukemia (t(1;19), with PBX1), childhood leukemia (t(19;19), with TFPT) and acute leukemia (t(12;19), with ZNF384). Alternatively spliced transcript variants encoding multiple isoforms have been observed for this gene, and a pseudogene of this gene is located on the short arm of chromosome 9. [provided by RefSeq, Sep 2011] (NCBI Entrez Gene Database, 6929)

Genes (4413):
A1BG-AS1, A2ML1, AACS, AARS1, ABAT, ABCA15P, ABCA2, ABCA3, ABCA4, ABCA7, ABCA8, ABCA9, ABCB8, ABCC11, ABCC3, ABCC6, ABCC6P1, ABCC6P2, ABCC8, ABCD4, ABCF3, ABCG1, ABHD11, ABHD16A, ABHD17A,
ABHD18, ABI3, ABLIM2, ABR, ABTB1, ABTB3, ACAA1, ACAD8, ACADSB, ACADVL, ACAP3, ACE, ACER2, ACIN1, ACO2, ACOD1, ACOT11, ACOT7, ACP1, ACRBP, ACSBG1, ACSF3, ACSL6, ACSM1, ACTL6B,
ACTMAP, ACTN1-DT, ACTR2, ACTR3B, ACY3, ADAM11, ADAM19, ADAM23, ADAM33, ADAM5, ADAM8, ADAMTS13, ADAMTS14, ADAMTS15, ADAMTS17, ADAMTS3, ADAMTS7, ADAMTS8, ADAMTSL1, ADAMTSL2, ADAMTSL4, ADAMTSL5, ADAP2, ADARB1, ADCK1,
ADCY2, ADCY4, ADCY5, ADCY7, ADD1, ADGRA3, ADGRB2, ADGRB3, ADGRE5, ADGRG1, ADGRG3, ADGRG5, ADGRG7, ADGRL2, ADIG, ADIRF, ADK, ADM2, ADORA1, ADORA2A, ADORA2A-AS1, ADRA1A, ADRA1B, ADRA2B, AEBP1,
AFAP1L1, AFF3, AFTPH, AGAP2, AGAP3, AGO1, AGO4, AGPAT2, AGPAT4, AGPS, AGRN, AGXT, AGXT2, AHCY, AHCYL2, AIF1L, AIFM1, AIFM2, AIFM3, AIPL1, AIRE, AK4, AK7, AKAP3, AKAP9,
AKR7A3, AKT2, AKT3, ALAS1, ALDH1B1, ALDH1L1, ALDH3A1, ALDH3B1, ALDH3B2, ALDH4A1, ALDH6A1, ALDOC, ALG11, ALG6, ALKAL2, ALOX12, ALOX12P2, ALOX15B, ALOX5AP, ALPG, ALPI, ALPK1, ALPL, ALX3, AMBP,
AMBRA1, AMD1, AMER3, AMHR2, AMPD2, AMPD3, AMT, ANAPC11, ANAPC2, ANAPC7, ANGPT4, ANGPTL4, ANGPTL8, ANK2, ANK3, ANKDD1A, ANKMY1, ANKRA2, ANKRD12, ANKRD13B, ANKRD13D, ANKRD24, ANKRD33, ANKRD44, ANKRD46,
ANKRD52, ANKRD6, ANKRD63, ANKS1A, ANKS3, ANKZF1, ANO1, ANO2, ANO4, ANO7, ANTKMT, ANXA2, AOC2, AOPEP, AP1M1, AP1S3, AP2M1, AP3S2, AP5Z1, APBA2, APBB3, APC, APC2, APCDD1L, APCDD1L-DT,
APH1B, APOA5, APOBEC2, APOC2, APOD, APOL1, APOOL, AQP1, AQP4-AS1, AQP6, ARAP3, AREG, ARF1, ARF5, ARG2, ARHGAP1, ARHGAP15, ARHGAP23, ARHGAP27, ARHGAP33, ARHGAP36, ARHGAP4, ARHGAP45, ARHGAP9, ARHGEF10L,
ARHGEF11, ARHGEF12, ARHGEF16, ARHGEF17, ARHGEF18, ARHGEF28, ARHGEF4, ARHGEF7, ARID1A, ARID3A, ARID3B, ARID5A, ARID5B, ARK2N, ARL14, ARL16, ARL2BP, ARL5C, ARL6, ARMC1, ARMC10, ARMC12, ARMC5, ARMC7, ARMC8,
ARMCX1, ARMCX5-GPRASP2, ARNT2, ARPC4, ARPIN-AP3S2, ARPP21, ARRDC1, ARRDC4, ARSA, ARSI, ARSJ, ART5, ARTN, ARV1, ARX, ASB10, ASB18, ASB2, ASCL5, ASF1B, ASGR2, ASIC1, ASIC3, ASPHD2, ASS1,
ASTE1, ASXL3, ATE1, ATF1, ATF3, ATF5, ATF6B, ATG2A, ATG7, ATMIN, ATN1, ATOH7, ATP10B, ATP10D, ATP13A1, ATP13A2, ATP13A3-DT, ATP13A5, ATP1A3, ATP1B1, ATP2A3, ATP2B3, ATP2C1, ATP2C2, ATP4B,
ATP5F1B, ATP5MC1, ATP5MF, ATP6AP2, ATP6V0B, ATP6V0C, ATP6V0D1, ATP6V1B1, ATP9B, ATPAF2, ATRAID, ATRIP, ATXN1, ATXN2L, ATXN7, ATXN7L1, ATXN7L2, AUH, AUP1, AVIL, AVP, AVPR1B, AWAT1, AXIN2, AXL,
AZGP1P1, B3GALT2, B3GALT5, B3GAT1, B3GAT1-DT, B3GAT3, B3GNT3, B3GNT7, B4GALNT1, B4GALNT2, B4GALNT3, B4GALNT4, B4GALT2, B4GALT4, B4GALT7, BAG3, BAHCC1, BAIAP2, BAIAP2-DT, BAIAP2L2, BAIAP3, BAK1, BANK1, BAX, BAZ1A,
BAZ2A, BBLN, BBS9, BCAM, BCAP29, BCAT2, BCDIN3D-AS1, BCKDHB, BCL2L12, BCL7C, BCOR, BCORL1, BCR, BDH2, BDKRB2, BEAN1, BEND7, BEST2, BEX2, BEX4, BGLAP, BICD1, BICDL1, BICDL2, BIN3,
BIRC7, BIVM, BIVM-ERCC5, BLOC1S1, BLOC1S1-RDH5, BLTP1, BLTP2, BLTP3A, BMAL1, BMAL2, BMERB1, BMP10, BMP2K, BMP7, BMP8A, BMPER, BMX, BNIP5, BOC, BOD1, BOLA2, BOP1, BORCS8, BPI, BPIFA1,
BPIFA2, BPIFB1, BPIFB3, BRAT1, BRD4, BRD9, BRICD5, BRME1, BRMS1, BRPF3, BRSK2, BSG, BSN, BSND, BSPRY, BTBD17, BTBD2, BTF3L4, BTN2A1, BTNL9, BUB1B, BZW2, C10orf55, C10orf90, C11orf24,
C11orf68, C11orf87, C11orf96, C12orf42, C12orf71, C12orf75, C14orf180, C16orf46, C16orf54, C16orf78, C16orf90, C16orf96, C17orf67, C17orf78, C19orf47, C1orf115, C1orf116, C1orf159, C1orf167, C1orf198, C1orf226, C1orf35, C1QA, C1QB, C1QC,
C1QL4, C1QTNF1, C1QTNF12, C1QTNF2, C1RL, C1RL-AS1, C2, C20orf141, C22orf23, C2CD3, C2orf72, C3orf18, C3orf22, C3orf36, C4B_2, C6orf118, C6orf132, C6orf15, C6orf47, CA11, CA12, CA5B, CA6, CA7, CA9,
CAB39, CABIN1, CABP7, CACHD1, CACNA1B, CACNA1C, CACNA1C-AS1, CACNA1C-IT3, CACNA1D, CACNA1E, CACNA1G, CACNA1G-AS1, CACNA2D3, CACNA2D4, CACNB1, CACNB2, CACNB3, CACNB4, CACNG1, CACNG4, CACNG5, CACTIN, CADM2, CADPS2, CALB2,
CALCOCO1, CALHM3, CALML3, CALML5, CALML6, CAMK1D, CAMK2A, CAMK2B, CAMK2G, CAMKV, CAMTA1, CAND2, CANX, CAPG, CAPN1, CAPN10, CAPN13, CAPN14, CAPN2, CAPN3, CAPN7, CAPNS2, CAPRIN2, CAPS, CARD14,
CARD19, CARD9, CARINH, CARM1, CARMIL2, CARMIL3, CARNMT1, CASC2, CASKIN1, CASKIN2, CASP16P, CASP7, CASP9, CASQ1, CAST, CASTOR1, CASTOR2, CASZ1, CATSPER4, CATSPERG, CAV1, CAV2, CAV3, CAVIN1, CBARP,
CBFA2T3, CBLIF, CBLN4, CBX3, CBX6, CBY2, CCDC106, CCDC120, CCDC13, CCDC13-AS1, CCDC134, CCDC136, CCDC140, CCDC141, CCDC146, CCDC148, CCDC154, CCDC162P, CCDC181, CCDC24, CCDC28B, CCDC30, CCDC33, CCDC57, CCDC78,
CCDC86, CCDC88B, CCDC92, CCHCR1, CCKBR, CCL19, CCL21, CCL22, CCL24, CCL25, CCL27, CCL28, CCM2, CCM2L, CCN1, CCN6, CCNA1, CCNB1IP1, CCNB3, CCNJL, CCNK, CCNO, CCR2, CCR3, CCR8,
CCRL2, CCSER1, CCSER2, CCT6B, CCT8, CD14, CD151, CD1A, CD2, CD22, CD244, CD300LF, CD33, CD37, CD5, CD55, CD74, CD79A, CD79B, CD82, CD86, CD8A, CD8B, CDA, CDC25A,
CDC25B, CDC42SE2, CDC6, CDCA5, CDH1, CDH15, CDH20, CDH22, CDH23, CDH26, CDH4, CDH6, CDHR3, CDHR4, CDHR5, CDIN1, CDIP1, CDK10, CDK11A, CDK11B, CDK16, CDK18, CDK5, CDK5RAP2, CDKN1A,
CDKN2C, CDKN2D, CDON, CDPF1, CDR2L, CDS1, CDS2, CDX1, CDYL2, CEBPA, CEBPB, CEL, CELA2A, CELA2B, CELF3, CELF4, CELP, CELSR1, CEMP1, CENATAC, CEND1, CEP170B, CEP250, CEP55, CEP63,
CEP68, CEP76, CEP89, CEP97, CERNA1, CERS4, CETN4P, CFAP100, CFAP157, CFAP161, CFAP20DC, CFAP298, CFAP77, CFAP90, CFAP92, CFL1, CFL1P1, CGB3, CH25H, CHAC2, CHAT, CHCHD10, CHCHD3, CHCHD6, CHD3,
CHD5, CHDH, CHERP, CHGB, CHI3L1, CHI3L2, CHID1, CHIT1, CHL1, CHMP2B, CHMP4B, CHN2, CHODL, CHP1, CHRM3, CHRM4, CHRNA5, CHRNA7, CHRNA9, CHRNB3, CHRNB4, CHST10, CHST12, CHST15, CHST3,
CHST4, CHST8, CHST9, CHSY3, CHTF18, CHTOP, CIB4, CIC, CIMAP1A, CIMAP1D, CIMIP2A, CINP, CIRBP-AS1, CITED1, CIZ1, CKAP2, CKB, CKMT2, CLASRP, CLBA1, CLCN5, CLCN7, CLCNKA, CLCNKB, CLDN11,
CLDN14, CLDN2, CLDN23, CLDN24, CLDN25, CLDN7, CLEC10A, CLEC16A, CLEC18B, CLEC18C, CLEC2L, CLEC4G, CLIC5, CLIP2, CLIP3, CLK3, CLLU1, CLN5, CLN6, CLPS, CLPSL2, CLPTM1, CLRN1, CLSTN3, CLTC,
CLTCL1, CLUH, CLUL1, CLVS1, CLXN, CMIP, CMPK1, CMTM3, CMYA5, CNDP2, CNGA3, CNGA4, CNGB1, CNIH4, CNKSR2, CNN2, CNOT3, CNOT6L, CNTN1, CNTN2, CNTN4, CNTNAP1, CNTNAP2, CNTRL, COG5,
COG7, COL11A2, COL13A1, COL17A1, COL1A1, COL1A2, COL26A1, COL27A1, COL4A1, COL4A3, COL6A1, COL6A5, COL7A1, COL8A1, COLEC12, COMMD10, COMP, COMTD1, COPA, COPE, COQ7, COQ8A, COQ9, CORIN, CORO1B,
CORO2B, CORO7, CORO7-PAM16, COX14, COX17, COX4I1, COX6B2, CP, CPA1, CPA2, CPA4, CPA5, CPAMD8, CPLX2, CPNE1, CPNE2, CPNE3, CPNE4, CPNE6, CPNE7, CPNE9, CPSF1, CPT1C, CPZ, CR2,
CRAMP1, CRAT, CREB1, CREB3L1, CREB3L2, CREB3L3, CREBL2, CREBRF, CRHR1, CRHR2, CRIP2, CRIP3, CROCC, CRTAM, CRYAA, CRYAB, CRYBA1, CRYBA2, CRYBG2, CRYGB, CRYL1, CRYZL1, CSDC2, CSF2RB, CSF3R,
CSK, CSN1S2BP, CSNK1D, CSNK1E, CSNK2A2, CSNK2A3, CSRP1, CST3, CST6, CST8, CSTB, CTBP1, CTNNA1, CTNNBIP1, CTNS, CTPS1, CTRB2, CTRC, CTSB, CTSZ, CTXN1, CUL1, CUTC, CUX1, CXADR,
CXCR1, CXXC1, CYBC1, CYC1, CYP11A1, CYP1A1, CYP1A2, CYP26A1, CYP2A13, CYP2A7, CYP2D6, CYP2E1, CYP2W1, CYP39A1, CYP4A11, CYP4B1, CYP4X1, CYP7B1, CYTH2, DAB2IP, DACT1, DACT2, DAG1, DAGLA, DAO,
DAOA-AS1, DAPL1, DAZAP2, DBH, DBH-AS1, DBIL5P, DBNL, DCAF12, DCAF15, DCAF6, DCAKD, DCBLD1, DCBLD2, DCC, DCDC2B, DCLK2, DCTN3, DCUN1D2, DCUN1D4, DDB1, DDIT4, DDRGK1, DDX11, DDX12P, DDX23,
DDX24, DDX4, DDX41, DDX47, DDX49, DDX52, DDX55, DDX56, DECR2, DEF6, DEFB121, DEFB126, DEFB132, DEGS2, DELE1, DENND1B, DENND1C, DENND2A, DENND3, DENND4C, DENND5A, DENND6B, DERL2, DES, DGCR2,
DGCR6L, DGCR8, DGKD, DGKG, DGKZ, DHCR7, DHH, DHPS, DHRS1, DHRS11, DHRS13, DHRS3, DHRS4L2, DHRS7C, DHX34, DIABLO, DIAPH1, DIAPH3-AS1, DICER1, DIO2-AS1, DIO3OS, DIP2A, DIP2C-AS1, DIPK1B, DISP3,
DKKL1, DLEC1, DLEU7, DLG3, DLG4, DLG5, DLGAP1, DLGAP4, DLK1, DLK2, DLL1, DLX3, DMAP1, DMKN, DMPK, DMRT2, DMRT3, DMRTC2, DMTN, DMWD, DMXL1, DNAAF10, DNAAF6, DNAAF8, DNAH10,
DNAH14, DNAH17, DNAI2, DNAJA4, DNAJC10, DNAJC16, DNAJC17, DNAJC24, DNAJC4, DNAJC5, DNAL4, DNASE1L2, DNASE2B, DNHD1, DNM1, DNM1P35, DNM2, DNMT1, DNMT3A, DNMT3B, DOC2A, DOC2B, DOCK1, DOCK11, DOCK7,
DOCK9, DOK3, DOK4, DOK5, DOK6, DOK7, DOP1A, DOT1L, DPEP3, DPF3, DPH1, DPH2, DPM2, DPP3, DPP6, DPP7, DPP9, DPYSL2, DPYSL4, DRC1, DRC4, DRD2, DSCAML1, DSCR9, DSG1,
DSPP, DTNA, DTNBP1, DUOX1, DUS1L, DUS3L, DUSP1, DUSP13B, DUSP14, DUSP15, DUSP18, DUSP5, DUSP6, DUSP7, DUSP9, DVL1, DVL2, DVL3, DYDC2, DYM, DYNC1I1, DYNC2I2, DYNLT2B, DYRK1A, DYRK1B,
DYRK2, DYRK4, DYSF, DZIP1, E2F3, E2F5, EAF1, EBAG9, EBF4, ECE2, ECEL1, ECH1, ECHS1, ECI1, ECM1, ECM2, ECSIT, EDC4, EDN2, EEF2, EEF2KMT, EFCAB11, EFCAB14, EFHD1, EFNA1,
EFNA2, EFNA3, EFNA4, EFNB2, EFNB3, EFR3B, EGF, EGFL6, EGFL7, EGFLAM, EGFR, EHBP1L1, EHD1, EHD4, EHMT2, EIF1B, EIF2A, EIF2B4, EIF3C, EIF3CL, EIF3I, EIF4EBP3, ELAPOR1, ELF3, ELFN1,
ELK3, ELMO2, ELMO3, ELMOD1, ELMOD2, ELN, ELOF1, ELOVL4, ELP1, EMBP1, EMC10, EMC8, EMG1, EMID1, EML1, EML2, EML3, EMSY, EMX2, EN1, EN2, ENAH, ENDOD1, ENGASE, ENO1-AS1,
ENO3, ENOPH1, ENOX1, ENTPD2, ENTPD4, ENTPD6, ENTPD7, ENTPD8, EPB41, EPB41L1, EPB41L3, EPB41L5, EPB42, EPC2, EPHA1, EPHA1-AS1, EPHA4, EPHA8, EPHB4, EPHB6, EPHX3, EPM2A, EPN2, EPN2-IT1, EPN3,
EPOP, EPS8, EPS8L1, EPS8L2, EPS8L3, EPSTI1, ERAL1, ERAP2, ERAS, ERBB3, ERC1, ERCC2, ERCC8, EREG, ERFE, ERGIC1, ERI1, ERI3, ERLIN2, ERRFI1, ERVK13-1, ESPN, ESPNL, ESPNP, ESR1,
ESS2, ESYT3, ETFBKMT, ETFDH, ETHE1, ETV3, ETV6, ETV7, EVA1B, EVI5L, EVL, EWSR1, EXD2, EXD3, EXOC7, EXOSC10, EYA3, F2, F2R, F2RL1, F2RL3, FAAH, FAAP100, FABP1, FAM120A,
FAM131A, FAM131B, FAM135A, FAM135B, FAM149A, FAM149B1, FAM170B-AS1, FAM171A2, FAM174A, FAM180A, FAM181A-AS1, FAM186B, FAM193A, FAM194C, FAM199X, FAM20C, FAM222A-AS1, FAM241B, FAM25A, FAM3B, FAM3D, FAM53B, FAM53C, FAM8A1, FANCI,
FAR2, FARP1, FASN, FASTKD4, FBF1, FBH1, FBL, FBLIM1, FBP2, FBRS, FBXO16, FBXO22, FBXO42, FBXO44, FBXW4P1, FCGBP, FCGRT, FCHO1, FCMR, FCRLA, FCRLB, FCSK, FDX1, FER1L5, FERMT3,
FETUB, FEZ1, FEZ2, FFAR1, FFAR4, FGD2, FGD3, FGD5, FGD5-AS1, FGD6, FGF13, FGF16, FGF18, FGF21, FGF22, FGF4, FGF8, FGFBP1, FGFR1, FGFR2, FGFR3, FGFRL1, FHAD1, FHIP1A, FHIP2B,
FHIT, FHL2, FHOD1, FHOD3, FIBCD1, FIBP, FILIP1, FIMP1, FIRRM, FITM1, FKBP10, FKBP11, FKBP1A-SDCBP2, FKBP2, FKTN, FLCN, FLII, FLJ16124, FLJ30679, FLJ33534, FLJ33581, FLRT1, FLT4, FLVCR2, FMNL1,
FNBP4, FNDC1, FNDC10, FNDC3A, FOLR1, FOSB, FOXC1, FOXD4L1, FOXD4L3, FOXI1, FOXI2, FOXK2, FOXL1, FOXN3-AS1, FOXO3, FOXP2, FOXP4, FPGS, FRAS1, FREY1, FRG1, FRMD4A, FRMD6, FRMD8, FRMPD1,
FRS3, FSAF1, FSCN2, FSD1, FSHR, FTCD, FTCDNL1, FTO, FUOM, FUT2BP, FUT3, FXYD1, FXYD2, FXYD3, FXYD5, FXYD6, FXYD7, FYB2, FYCO1, FZD6, FZR1, G2E3, G3BP1, G6PD, GABARAPL1,
GABARAPL2, GABRA5, GAD2, GADD45A, GADD45G, GAK, GAL, GAL3ST1, GALK1, GALNT11, GALNT12, GALNT14, GALNT2, GALNT6, GALP, GALR3, GAPVD1, GARIN1A, GARIN3, GASK1A, GAST, GATA3-AS1, GATA4, GCOM1, GDAP1L1,
GDF10, GDF11, GDI1, GDPD4, GDPD5, GEMIN7, GFUS, GGACT, GGNBP1, GGT1, GGT5, GGT7, GHDC, GHRHR, GHRL, GID8, GINS2, GIPC1, GIPC2, GJA4, GJB1, GJB6, GJC2, GK, GLA,
GLB1L, GLB1L2, GLDN, GLI2, GLIS1, GLP2R, GLRX, GM2A, GMCL1, GMIP, GMPR, GNA11, GNAI2, GNAL, GNAS, GNB1, GNB3, GNB5, GNG13, GNG8, GNLY, GOLGA2, GOLGA3, GOLGA5, GOLGA7,
GOLT1A, GOLT1B, GORASP2, GOT1, GP2, GPA33, GPAA1, GPAT2, GPBAR1, GPC2, GPC5, GPI, GPIHBP1, GPKOW, GPR108, GPR137, GPR152, GPR17, GPR173, GPR35, GPR6, GPRASP1, GPRASP2, GPRC5C, GPS1,
GPSM1, GPT, GPT2, GPX2, GRAMD1B, GRAMD2B, GRAMD4, GRASLND, GRB7, GREM1, GREP1, GRHL2, GRHPR, GRIA1, GRIN1, GRIN2C, GRINA, GRIP2, GRIPAP1, GRK6, GRK7, GRM4, GRN, GRPEL2, GSC2,
GSDMA, GSDMB, GSE1, GSEC, GSN, GSTM1, GSTM2, GSTM4, GSTM5, GSTT1, GSTT4, GTF2H5, GTF3A, GTF3C2, GTSE1, GUCA2B, GUCY2D, GUCY2EP, GUK1, GUSB, GZMA, GZMB, GZMK, H1-0, H1-10,
H1-8, H19, H2AC19, H2BC18, H2BW4P, H6PD, HACD2, HACL1, HACL2, HADHA, HAGH, HAPLN2, HAPLN3, HAS3, HAUS7, HAX1, HCCS, HCN2, HCN3, HCN4, HCP5, HCRT, HCRTR1, HCRTR2, HDAC1,
HDAC10, HDAC4, HDAC6, HDAC7, HDAC9, HDGF, HDGFL2, HECTD1, HELT, HEMGN, HEPACAM, HEPH, HERC3, HERPUD1, HES3, HES5, HEY2, HFE, HGFAC, HHEX, HHIPL2, HHLA1, HIC2, HID1, HINFP,
HINT2, HIP1, HIP1R, HIPK1, HIPK2, HIRA, HKDC1, HLA-DPB2, HLA-DRB6, HM13-AS1, HMBOX1, HMGCL, HMGCS2, HMGN3, HMMR, HMOX2, HMX2, HNF4A, HNRNPA1, HNRNPH1, HNRNPL, HNRNPUL1, HOOK1, HOTAIR, HOTAIRM1,
HOXA4, HOXB1, HOXB8, HOXC4, HOXC5, HOXC6, HOXC9, HOXD10, HP, HPCA, HPCAL1, HPN, HPN-AS1, HPRT1, HPS1, HPS3, HPS4, HPSE2, HPX, HRAS, HS1BP3, HS3ST1, HS3ST6, HS6ST1, HSD11B2,
HSD17B11, HSD17B12, HSDL2, HSP90AB1, HSPB1, HSPB3, HSPBAP1, HSPG2, HTR1B, HTR1E, HTR2C, HTR3A, HTR5A, HTR7P1, HTRA1, HYAL1, HYDIN, HYI, HYOU1, ICA1, ICAM5, ICOSLG, IDH2, IDH3A, IFI30,
IFITM1, IFITM2, IFITM3, IFNL1, IFRD1, IFRD2, IFT52, IFT88, IFTAP, IGDCC3, IGF1R, IGF2, IGF2-AS, IGF2BP1, IGFL1, IGFL4, IGFN1, IGHD, IGHE, IGLL5, IGLON5, IGSF21, IGSF3, IGSF8, IGSF9B,
IKBKG, IL10RB-DT, IL11RA, IL17C, IL17RB, IL17RD, IL17RE, IL18BP, IL19, IL20RA, IL20RB, IL21R, IL24, IL2RG, IL3, IL32, IL37, IL38, IL40, IL4I1, ILF3, IMMP1L, IMPACT, IMPDH1, IMPDH2,
IMPG2, INCENP, INF2, INHA, INHBA-AS1, INHBC, INMT, INPP4B, INPP5F, INPP5J, INPPL1, INS, INSIG1, INSIG2, INTS1, INTS11, INTS15, INTS5, IPO13, IPO5, IQCF4P, IQCJ, IQCJ-SCHIP1, IQGAP3, IQSEC3,
IRF1, IRF5, IRF7, IRF8, IRF9, IRGC, IRX5, IRX6, ISG15, ISG20, ISLR2, IST1, ISY1-RAB43, ITGA2B, ITGA6, ITIH4, ITM2B, ITPK1-AS1, ITPR1, ITPR3, ITPRID1, ITSN1, ITSN2, IVD, IYD,
JAG2, JAGN1, JAKMIP3, JAM3, JCAD, JCHAIN, JDP2, JHY, JMJD1C-AS1, JMY, JPT2, JTB, JUP, KALRN, KANK1, KANSL1-AS1, KASH5, KAT2A, KAT6B, KAZN, KBTBD4, KBTBD8, KCNA10, KCNA2, KCNA7,
KCNAB2, KCNB1, KCNC2, KCNC3, KCNC4, KCNE5, KCNG4, KCNH6, KCNH7, KCNIP1, KCNIP3, KCNJ12, KCNJ14, KCNJ15, KCNJ3, KCNJ4, KCNJ5, KCNJ6, KCNJ9, KCNK18, KCNK3, KCNK9, KCNMA1, KCNN1, KCNN4,
KCNQ1, KCNQ2, KCNQ4, KCNS3, KCNT1, KCP, KCTD16, KDM2A, KDM3B, KDM4B, KDM5A, KDM6B, KERA, KHDC3L, KHSRP, KIAA0040, KIAA0087, KIAA0894, KIAA1217, KIAA1614, KIAA1755, KIAA2013, KIDINS220, KIF12, KIF13A,
KIF16B, KIF1A, KIF21B, KIF26A, KIF26B, KIF5A, KIF5C, KIF9, KIFC2, KIFC3, KIRREL1, KIT, KLC3, KLC4, KLF10, KLF13, KLF2, KLF7, KLHDC10, KLHDC4, KLHDC7A, KLHL17, KLHL26, KLHL30, KLHL36,
KLHL40, KLK1, KLK14, KLK6, KLK9, KNL1, KNSTRN, KPTN, KRABD3, KRABD4, KRT13, KRT14, KRT17, KRT19, KRT2, KRT36, KRT37, KRT42P, KRT7, KRT77, KRT83, KRT86, KRTAP1-4, KRTAP10-1, KRTAP10-3,
KRTAP10-5, KRTAP10-8, KRTAP12-1, KRTAP19-7, KRTAP3-3, KRTAP4-1, KRTAP4-12, KRTAP5-1, KRTAP5-4, KRTAP5-AS1, KRTCAP2, KY, L1CAM, L2HGDH, L3MBTL1, L3MBTL4, LAD1, LAG3, LAMA1, LAMA3, LAMB2, LAMB3, LAMC3, LAMTOR1, LAMTOR5-AS1,
LAPTM4B, LARGE2, LARP1, LAS1L, LCAT, LCE1D, LCE1E, LCE6A, LCN12, LCN2, LCN6, LCN8, LCN9, LCNL1, LCT, LDB1, LDB3, LDHC, LDLRAD4, LDLRAD4-AS1, LEF1, LELP1, LEMD2, LFNG, LGALS12,
LGALS2, LGALS9, LGR6, LHB, LHFPL2, LHFPL3, LHFPL3-AS1, LHPP, LHX4, LHX9, LIAT1, LIG1, LIG3, LILRA1, LILRA2, LILRA5, LILRA6, LILRB5, LIMCH1, LIMD1, LIME1, LIMK2, LIMS1, LIMS2, LIN28B,
LIN7A, LIN7B, LINC00111, LINC00239, LINC00269, LINC00297, LINC00299, LINC00303, LINC00309, LINC00311, LINC00312, LINC00398, LINC00469, LINC00486, LINC00507, LINC00536, LINC00544, LINC00592, LINC00593, LINC00608, LINC00609, LINC00619, LINC00670, LINC00696, LINC00837,
LINC00838, LINC00853, LINC00857, LINC00887, LINC00898, LINC00904, LINC00921, LINC00954, LINC02078, LINC02381, LINC02694, LINC02716, LINC02907, LINC02913, LIPE, LIPE-AS1, LIPT1, LLGL2, LMAN2, LMAN2L, LMBR1L, LMCD1, LMF1, LMNA, LMNB1,
LMO4, LMO7, LMOD1, LMTK2, LMTK3, LOC100128164, LOC100128239, LOC100129046, LOC100129175, LOC100129620, LOC100129931, LOC100130264, LOC100130417, LOC100131626, LOC100131635, LOC100132078, LOC100132111, LOC100132891, LOC100192426, LOC100287042, LOC100287792, LOC100288814, LOC100288911, LOC100289473, LOC100422737,
LOC100505666, LOC100506100, LOC100506172, LOC100506314, LOC100506499, LOC100506713, LOC100506801, LOC100506804, LOC100507384, LOC100507391, LOC100507472, LOC100652768, LOC113230, LOC145837, LOC149950, LOC151484, LOC158435, LOC200726, LOC253044, LOC257396, LOC283922, LOC284395, LOC284933, LOC284950, LOC285627,
LOC285629, LOC286083, LOC286114, LOC339568, LOC388282, LOC400927, LOC401296, LOC401557, LOC441204, LOC442497, LOC606724, LOC613038, LOC642846, LOC643355, LOC643406, LOC646743, LOC653160, LOC728024, LOC728743, LOC731424, LOC81691, LONP1, LONP2, LONRF3, LOXHD1,
LOXL1, LOXL2, LPCAT3, LPIN1, LPO, LPP, LRATD1, LRCH1, LRCH3, LRCH4, LRFN2, LRG1, LRP1, LRP3, LRP5, LRR1, LRRC1, LRRC15, LRRC19, LRRC36, LRRC38, LRRC41, LRRC42, LRRC43, LRRC45,
LRRC47, LRRC7, LRRC72, LRRFIP1, LRRK1, LRSAM1, LRTM1, LSM10, LSM12, LSMEM1, LSP1, LSR, LSS, LTB4R, LTB4R2, LTBP4, LTBR, LTO1, LTV1, LURAP1, LURAP1L, LUZP1, LUZP2, LUZP4, LY6D,
LY6G5B, LY6G5C, LY6G6E, LYG2, LYNX1, LYPD3, LYPD4, LYPLA2, LYPLAL1, LYRM2, LYRM9, LYVE1, LYZL1, LYZL4, LZTR1, LZTS1, LZTS2, MACF1, MACIR, MACROD1, MAD1L1, MAD2L2, MAEA, MAF1, MAFG,
MAFK, MAG, MAGEA4, MAGEA9B, MAGEB10, MAGEB18, MAGEF1, MALAT1, MAMDC4, MAN1B1, MAN2A2, MAN2B1, MAN2C1, MANEAL, MAP1A, MAP1B, MAP1LC3A, MAP1LC3C, MAP2K3, MAP2K6, MAP3K11, MAP3K13, MAP3K14-AS1, MAP3K20, MAP3K4,
MAP3K6, MAP3K7, MAP3K9, MAP4, MAP4K2, MAP4K4, MAP7D3, MAPK11, MAPK12, MAPK13, MAPK15, MAPK8, MAPK8IP1, MAPK8IP2, MAPK9, MAPKBP1, MAPRE3, MARCHF10, MARCHF5, MARCHF8, MARCO, MARK1, MARK2, MARK2P9, MARK4
